# ZNF362

Organism: Homo sapiens
Source: miEAA, miRTarBase mature

microRNAs (14):
hsa-miR-7106-3p, hsa-miR-579-3p, hsa-miR-6832-3p, hsa-miR-211-5p, hsa-miR-484, hsa-miR-3121-3p, hsa-miR-335-3p, hsa-miR-5696, hsa-miR-204-5p, hsa-miR-4685-3p, hsa-miR-4286, hsa-miR-664b-3p, hsa-miR-6772-3p, hsa-miR-4287
